Microcolon
Homo sapiens, Rat Genome Database disease ontology annotations

Identifier: DOID:9003908
Parent terms: is a intestinal obstruction
Evidence codes: IAGP association of genotype and phenotype

Genes annotated directly (2):
- ACTG2 (actin gamma 2, smooth muscle): IAGP from ClinVar PMID:25741868
- LMOD1 (leiomodin 1): IAGP from ClinVar PMID:28292896
